Organism: Canis lupus familiaris
Source: Gene Ontology annotations
Aspect: biological process
Evidence codes: IEA electronic annotation

Genes annotated directly (1):
- WNK4 (WNK lysine deficient protein kinase 4): involved in, IEA

GO term: distal tubule morphogenesis
The process in which the anatomical structures of a distal tubule are generated and organized. The distal tubule is a nephron tubule that begins at the macula densa and extends to the connecting tubule.
Identifier: GO:0072156
Parent terms: is a nephron tubule morphogenesis; part of distal tubule development
